Organism: Homo sapiens
Source: Enrichr library Rummagene transcription factors
Set type: gene sets mined from supplementary tables of open-access papers
Resource: https://rummagene.com/

Genes (242):
AGO2, AHR, AIRE, AR, ATF1, ATF2, ATF3, ATF4, ATF7, ATM, BACH1, BATF, BATF3, BCL11B, BCL3, BCL6, BHLHE40, BMAL1, BRCA1, BRD4, CDK2, CDK6, CDK9, CEBPA, CEBPB,
CEBPD, CEBPE, CEBPG, CLOCK, CREB1, CREB3, CREB5, CREBBP, CREM, CRY1, CSDE1, CSNK2A1, CSNK2A3, CTCF, CTNNB1, DACH1, DDIT3, DDX5, DLX5, DNMT1, E2F1, E2F2, E2F3, E2F4, E2F6,
EGR1, EGR2, EGR3, EGR4, ELK1, ELK4, EP300, ESR1, ESR2, ETS1, ETS2, ETV4, EZH2, FOS, FOSB, FOSL1, FOSL2, FOXA1, FOXC1, FOXM1, FOXO1, FOXO3, FOXP2, FOXP3, GATA1,
GATA2, GATA3, GATA4, GFI1, GFI1B, GTF2B, GTF2E2, GTF2F1, GTF2I, HDAC1, HDAC2, HDAC3, HDAC6, HDAC8, HHEX, HIF1A, HNF1A, HNF4A, HOXA7, HSF1, IKZF1, ILK, IRF1, IRF2, IRF3,
IRF4, IRF7, IRF8, IRF9, JDP2, JUN, JUNB, JUND, KAT2B, KDM2B, KDM6B, KHSRP, KLF10, KLF2, KLF4, KLF5, KLF6, LEF1, MAF, MAFB, MAFF, MAFG, MAFK, MAZ, MECOM,
MECP2, MED1, MEF2A, MEF2C, MEF2D, MEIS1, MITF, MYB, MYBL1, MYBL2, MYCN, MYOD1, MYOG, NCOA1, NCOA2, NCOA3, NCOA6, NCOR1, NCOR2, NFAT5, NFATC1, NFATC2, NFATC3, NFATC4, NFE2,
NFE2L1, NFE2L2, NFIC, NFIL3, NFIX, NFKB1, NFKB2, NFKBIA, NFKBIZ, NFYA, NFYB, NME1-NME2, NME2, NME2P1, NOTCH1, NPAS4, NR2F1, NR2F2, NR3C1, NR3C2, NR4A1, NR4A2, NR4A3, NR5A1, PGR,
PHOX2B, PIN1, PML, POLR2A, POU2F1, POU5F1, POU5F1B, PPARA, PPARG, PRDM1, PRDM10, PURA, RARA, RB1, REL, RELA, RELB, RUNX1, RUNX2, RXRA, SIN3A, SIRT6, SMAD2, SMAD3, SMAD4,
SMARCA4, SMARCB1, SNAI1, SNAI2, SOX2, SOX9, SP1, SP3, SP7, SPI1, SREBF1, SRF, STAT1, STAT2, STAT3, STAT4, STAT5A, STAT5B, STAT6, SYNCRIP, TAF1, TAF1L, TAL1, TBP, TCF7L2,
TCFL5, TGIF1, THRA, TP53, TWIST1, USF1, USF2, VDR, XBP1, YY1, YY2, ZEB1, ZFP36, ZMYM3, ZNF239, ZNF322, ZNF335

Gene set: PMC7162552-pcbi.1007800.s009.txt--FOS Interactors FOS
Study: PMC7162552
